microRNA set: positive regulation of gluconeogenesis (GO:0045722)
Species: Rattus norvegicus
Database: miEAA, GO Annotations indirect mature

microRNAs (11):
rno-miR-138-5p, rno-miR-140-5p, rno-miR-19b-3p, rno-miR-200a-3p, rno-miR-206-3p, rno-miR-25-3p, rno-miR-27a-3p, rno-miR-34a-5p, rno-miR-433-3p, rno-miR-93-5p, rno-miR-9a-5p
